# Congenital cataract

Organism: Homo sapiens
Source: DisGeNET, curated associations
Class: Congenital Abnormality

Associated genes (6):
- CRYAA (crystallin alpha A): score 0.70; GENOMICS_ENGLAND; 0 papers
- COL4A1 (collagen type IV alpha 1 chain): score 0.32; GENOMICS_ENGLAND; 0 papers
- TDRD7 (tudor domain containing 7): score 0.32; GENOMICS_ENGLAND; 1 papers
- AGK (acylglycerol kinase): score 0.31; GENOMICS_ENGLAND; 0 papers
- FYCO1 (FYVE and coiled-coil domain autophagy adaptor 1): score 0.31; GENOMICS_ENGLAND; 0 papers
- PRX (periaxin): score 0.30; GENOMICS_ENGLAND; 1 papers

UMLS: C0009691
